# MAFG

Organism: Mus musculus
Source: Enrichr library JASPAR PWM Mouse 2025
Set type: genes with a predicted binding motif of a transcription factor near the promoter
Resource: https://jaspar.elixir.no/

Genes (2500):
2900026A02Rik, 4933427D14Rik, Aadacl4, Aanat, Aasdh, Aatk, Abca8b, Abcb10, Abcb1b, Abcb6, Abcb8, Abcf3, Abhd1, Abhd12b, Abhd17a, Abi3, Ablim3, Acaa1a, Acad10, Acad11, Accs, Acd, Ackr2, Acod1, Acot1,
Acot4, Acot9, Acp4, Acp7, Acsl4, Acsl5, Acsl6, Acss1, Actl7a, Actn3, Actr10, Adad2, Adam9, Adamts10, Adamts17, Adamts9, Adamtsl2, Adarb1, Adck2, Adck5, Adcy4, Adcy8, Adcy9, Adcyap1, Adgre5,
Adgrf1, Adgrg1, Adgrg2, Adh7, Adora2b, Adprs, Adrb3, Adrm1, Adss1, Afap1l1, Agap2, Agfg1, Agpat1, Agtr1a, Agxt2, Ahnak, Ahsa1, Aida, Aifm2, Aimp2, Ak1, Ak8, Akap1, Akap14, Akap17a,
Akr1a1, Akr1b10, Akt1, Akt1s1, Aldh16a1, Aldh1a1, Aldh3b2, Aldob, Aldoc, Alg6, Alg8, Alkbh2, Alkbh7, Alox12b, Alox8, Alpk3, ALPP, Alyref, Ambp, Amotl1, Amt, Ang, Angptl4, Angptl8, Ankle1,
Ankle2, Ankrd13a, Ankrd33, Ankrd37, Ankrd54, Ankrd9, Anks3, Ano1, Ano7, Antxr2, Antxrl, Anxa4, Anxa7, Aoc1, Aoc2, Aopep, Ap2s1, Ap3b2, Ap3m1, Apcdd1, Hap1, Apex2, Aph1b, Apip, Apln,
Apoa1, Apoc4, Apol7a, Aqp11, Aqp2, Aqp6, Aqp7, Aqp8, Arap3, Arhgap22, Arhgap35, Arhgap40, Arhgap8, Arhgef10l, Arhgef16, Arhgef19, Arhgef6, Arl4d, Arl8a, Armc5, Armh2, Armh4, Arrb2, Arrdc1, Arrdc4,
Arsa, Arsj, Art3, Artn, Asap1, Asdurf, Asl, Aspg, Atcay, Atf3, Atf4, Atg101, Atg4a, Atl3, Atosa, Atosb, Atp11a, Atp11c, Atp1a4, Atp1b4, Atp2a1, Atp2a2, Atp2c2, Atp5f1d, ATP5MGL,
Atp5pf, Atp5po, Atp6v0a1, Atp6v0a2, Atp6v0d1, Atp6v1c1, Atp6v1g1, Atp8a1, Atp8b3, Atpaf1, Atxn2l, Atxn7l2, AU040320, Aunip, Aurkaip1, Auts2, Axdnd1, Azin2, B3galt5, B3gnt5, B4galt5, Bace1, Bak1, Bbln, Bbs12,
Bbx, Bcam, Bcl2a1a, Bcl2l12, Bcl6b, Bco2, Bcorl1, Bdkrb1, Bean1, Bend2, Bend6, Bglap, Bhlhe22, Blnk, Bloc1s1, Bloc1s3, Bmal1, Bmp10, Bmpr1b, Bmx, Bnip3, BOLA2B, Borcs8, Bphl, Bpifa1,
Bpifa3, Bpnt1, Bpnt2, Brinp2, Brox, Bst2, Btbd17, Btbd6, Btc, Bub1, Bud31, C1d, C1qa, C1qtnf1, C1qtnf2, C1qtnf5, C1s1, C4a, C5ar2, Ca12, Ca14, Cabcoco1, Cabp4, Cacna1c, Cacng1,
Cacul1, Cadm3, Calcb, Calcoco1, Calml3, Calml4, CALML5, Camk1g, Camkk2, Capn10, Capn2, Capn3, Capn9, Capns1, Capsl, Card19, Carhsp1, Casp1, Casp12, Castor1, Catsper2, Catsperb, Cav3, Cavin1, Cavin3,
Cbfa2t3, Cbll1, Cbx7, Cby1, Cc2d2a, Cc2d2b, Ccdc12, Ccdc154, Ccdc158, Ccdc17, Ccdc170, Ccdc179, Ccdc180, Ccdc182, Ccdc188, Ccdc194, Ccdc200, Ccdc201, Ccdc33, Ccdc62, Ccdc68, Ccdc78, Ccdc80, Ccdc85c, Ccdc87,
Ccl2, CCL21, CCL23, Ccl27a, Ccl5, Ccl8, Ccn5, Ccn6, Ccnc, Ccne2, Ccng2, Ccr1, Ccr3, Ccser2, Cct2, Cct4, Cct6b, Cd164l2, Cd1d1, Cd200r1, Cd209a, Cd209b, Cd248, Cd27, Cd300lb,
Cd300lf, Cd302, Cd4, Cd5, Cd55, Cd59a, CD8B2, Cd93, Cdc25b, Cdc34, Cdc37l1, Cdc42se1, Cdc5l, Cdca3, Cdca5, Cdca7l, Cdcp1, Cdh17, Cdh18, Cdh19, Cdh23, Cdh26, Cdh5, Cdip1, Cdk15,
Cdk18, Cdk19, Cdk20, Cdk2ap1, Cdk5r2, Cdkn3, Cdr2l, Cdsn, Ceacam19, Cela1, Cela3a, Celf2, Cemip2, Cep164, Cers1, Cers6, Ces1g, CES2, Cfap126, Cfap263, Cfap300, Cfap54, Cfap61, Cfap74, Chac1,
Chd6, Chek2, Chia1, Chmp6, Chrna4, Chst12, Chst13, Chst4, Cib4, Cidec, Cilp, Cimap1a, Cimip1, Cimip2a, Cinp, Cirbp, CIST1, Cited2, Cks1b, Clasp1, CLCA4, Clcn4, Clcnka, Cldn18, Cldn19,
CLDN34, Cldn4, Clec12a, Clec1a, Clec2d, Clec2l, CLEC4C, Clic4, Clip3, Clip4, Cltb, Cmbl, Cmpk2, Cmtm6, Cnbd2, Cnga3, Cnih3, Cnksr1, Cnnm2, Cnot12, Cnrip1, Cntn4, Cntn5, Cntnap2, Cobl,
Cog1, Col12a1, Col16a1, Col5a2, Col6a3, Col6a5, Colec12, Commd4, Comtd1, Copz1, Copz2, Coq8a, Corin, Cox16, Cox4i2, Cpa4, Cpm, Cpne2, Cpne6, Cpne9, Cpsf3, Cpxm1, Cpz, Crabp2, Cracr2b,
Crcp, Creb3l1, Creb3l2, Creld1, Crh, Crlf2, Crocc2, Crtac1, Cry2, Cryba2, Crybb3, Crygb, Cs, Csdc2, Csf1r, Csf3, Csta1, Cstpp1, CTAG1B, CTAGE9, Ctsa, Ctsk, Ctso, Cttn, Ctxn3,
Cux1, Cwc22, Cwc25, Cx3cl1, Cx3cr1, Cxadr, Cxcl10, Cxcl5, Cxcr1, Cxcr5, Cxxc1, Cyb561, Cybb, Cylc1, Cyp19a1, Cyp1a1, Cyp27b1, CYP2A7, Cyp2r1, CYP3A5, CYP4F12, CYP4F2, CYP4F8, Cyp4x1, Cyp8b1,
Cytl1, D130043K22Rik, D2hgdh, Dact3, Daglb, Dapk3, Dapp1, Dazap2, Dcaf12l2, Dcdc2b, Dcdc2c, Dcps, Dcun1d1, Dcun1d4, Dcx, Dcxr, Ddb1, Ddhd1, Ddi1, Ddi2, Ddit3, Ddit4, Ddx18, Ddx39a, Ddx3x,
Ddx41, Ddx46, Ddx56, Defa6, DEFB119, DEFB125, DEFB128, DEFB129, DEFB132, DEFB4B, Degs2, Dennd1b, Dennd6a, Desi2, Deup1, Dgkd, Dgke, Dhcr7, Dhdds, Dhh, Dhrs1, Dhrs7c, Hrh2, Dhx34, Dipk2a,
Disc1, Disp1, Dlc1, Dlx4, Dmd, Dmpk, Dnaaf11, Dnaaf6, Dnaaf8, DNAH7, Dnai1, Dnai3, Dnaja3, Dnaja4, Dnajb1, Dnajb11, Dnajb8, Dnajc3, Dnal4, Dnase2a, Dnm2, Dnmbp, Dnmt3b, Doc2a, Dok5,
Dpcd, Dpep2, Dph1, Dph2, Dph7, Dpm3, Dpp10, Dppa3, Dpy19l2, Dpysl4, Dqx1, Drc10, Dsc3, Dsg2, Dst, Dtd1, Dtx4, Duox2, Dusp10, Dusp22, Dvl3, Dydc2, Dync1li2, DYNLT1, Ear3,
Echdc3, Eci1, Eci2, Ecm1, Ecpas, Edem2, Eef1a2, Eef1e1, Eeig2, Efna2, Efr3a, Efr3b, Egfl7, Egfl8, Ehbp1, Ehbp1l1, Eif1, Eif1ax, Eif2b3, Eif3j1, Eif4a3, Eif4e, Eif4e2, Eif4g2, Eif5,
EIF5AL1, Eif6, Elf2, Elmo3, Elmod3, Elof1, Elovl2, Emc2, Emc7, Emp1, Enc1, Endou, Eno4, Enpp5, Enpp7, Enthd1, Entpd1, Entpd2, Entpd4, Entrep3, Epha6, Ephx1, Ephx2, Ephx3, Ephx4,
Epn3, Epor, Epx, Erc2, Erh, Erich3, Erich4, Erln, Ermard, Ermp1, Ern1, ERVFRD-1, Esco1, Etnk1, Eva1b, Eva1c, Evi5l, Exoc3, Exoc8, Exosc1, Exosc4, Exosc6, Ext2, Trf, F5,
Fa2h, Fabp6, Fam110a, Fam111a, Fam120b, Fam131a, Fam13a, Fam167b, Fam174b, Fam180a, Fam181a, Fam20a, Fam219a, Fam222b, Fam227a, Fam234a, FAM236B, FAM25G, Fam32a, Fam50b, Fam53a, Fam89b, FAM90A19, Fam98a, FAM9B,
Fance, Fasl, Fastk, Fbf1, Fbl, Fbp1, Fbrsl1, Fbxo17, Fbxo4, Fbxo40, Fbxo43, Fbxw20, Fcer1a, Fcer1g, FCGR2C, Fcrlb, Fem1c, Fer1l6, Fgb, Fgf18, Fgf23, Fgf4, Fgf7, Fgfr3, Fhip2b,
Fis1, Fitm2, Fkbp1b, Fkbp8, Flii, Flt3, Flt3l, Flvcr1, Fmn1, Fmo4, Fnbp4, Fndc11, Fndc9, Foxd4, Foxl3, Foxo3, Foxo4, Fpr2, Frem3, Frk, Frmpd3, Fscn2, Fsd1l, Fuca1, Fuca2,
Fut8, Fut9, Fxyd4, Fzd8, Fzr1, G3bp1, G6pc1, G6pc2, Gab3, Gabarapl1, Gabbr2, Gabpa, Gabrg2, Gad2, Gadd45a, Gadd45b, Gadl1, Gak, Gal3st1, Gal3st3, Galnt1, Galnt14, Galnt6, Galntl6, Galp,
Gamt, Gan, Gapdh, Garin1b, Gast, Gatad1, Gbgt1, Gbp2, Gbp6, Gcdh, Gcgr, Gdf10, Gdnf, Gdpd1, Gdpd3, Gdpd5, Get1, Gfra4, Ggt5, Ghdc, Gid4, Gigyf1, Gimap4, Gimap8, Gipr,
Gk, Glmn, Glra1, Glrx, Glrx3, Glrx5, Glt8d1, Glyat, Gm14569, Gmeb1, Gmfb, Gmip, Gmnn, Gna15, Gnat1, Gnat2, Gnb1l, Gnb3, Gng13, Gnl2, Gnmt, Gnpda1, Golim4, Golm2, Gorasp1,
Gpa33, Gpat4, Gpc1, Gpd2, Gpihbp1, Gpnmb, Gpr137c, Gpr149, Gpr153, Gpr157, Gpr162, Gpr183, Gpr19, Gpr25, Gpr26, Gpr3, Gpr50, Gpr65, Gpr68, Gpr87, Gprasp3, Gpx2, Gpx3, Gpx6, Gramd2b,
Grb2, Grem2, Grep1, Grhpr, Grid1, Grid2ip, Grip2, Grk1, Grm7, Gsdma, Gsdmc, Gse1, Gsg1, Gspt2, Gstm1, Gstm2, Gstm4, Gstp1, Gsx2, Gtf2h5, Gtpbp2, Gtpbp8, Gtsf1l, Guca1b, Gsr,
Gys1, Gys2, Gzmb, Gzmm, H1f8, H2ab2, H2ac4, H2al3, H2bc1, H2bc13, H2bc14, H3-4, H4C15, Hacd4, Haghl, Hars1, Haspin, Haus7, Havcr1, HBA2, Hbq1a, Hc, Hcar1, Hdac11, Hdac6,
Hdac8, Heatr3, Hectd2, Helq, Helz2, Hemgn, Henmt1, Hephl1, Herc2, Herpud1, Hexa, Hexd, Hey2, Hfe, Hgd, Hgfac, Hhatl, Hhipl2, Hid1, Hilpda, Hint2, Hipk1, HLA-DQB2, Hltf, Hmces,
Hmcn1, Hmga1, Hmox2, Hnrnpc, Hnrnpl, Homer2, Homer3, Hook2, Hook3, Hoxc8, Hoxd11, Hps1, Hpse, Hr, Hrct1, Hrnr, Hs1bp3, Hs3st1, Hs3st3b1, Hs6st2, Hsd17b2, Hsd3b1, Hsd3b7, Hsp90ab1, Hsp90b1,
Hspb7, Hspbp1, Hspd1, Hspe1, Htra4, Hycc1, Hykk, Ibtk, Idi2, Ido1, Idua, Ifi211, Ifi35, Ifit1bl2, Ifit3, Ifna7, Ift70b, Igsf1, Igsf10, Igsf9, Il10, Il12a, Il12rb1, Il13, Il17f,
Il18r1, Il18rap, Il22ra1, Il22ra2, Il36b, Il4, Il4ra, Il6ra, Ilf2, Ilf3, Impdh2, Ing4, Inha, Inhca, Inka1, Inpp5a, Inpp5e, INS, Insl5, Insyn2b, Intu, Ipo11, Ipo4, Iqcc, Iqcf1,
Iqcf6, Iqck, Iqcn, Iqgap3, Irag2, Irak1, Irf3, Irf5, Irgm1, Isca1, ISOC2, Itga2, Itga5, Itgax, Itgb1, Itgb7, Itgb8, Itih6, Itpka, Itpr2, Jade1, Jak2, Jmjd8, Jpt2, Jsrp1,
Kansl1, Kat5, Kbtbd12, Kbtbd3, Kbtbd4, Kbtbd7, Kcna10, Kcna6, Kcnc2, Kcne3, Kcnf1, Kcng4, Kcnh3, Kcnh5, Kcnip1, Kcnj1, Kcnj11, Kcnj14, Kcnk15, Kcnk2, Kcnk3, Kcnn1, Kcnq4, Kcnt1, Kctd16,
Kctd17, Kctd7, Kdm1b, Kdm4a, Kdm6a, Kdr, Keap1, KHDC1L, KIAA1549L, KIAA1755, Kics2, Kif17, Kif1a, Kif21a, Kif3a, KIF4A, Kif5c, Kifc1, Kirrel1, Klc1, Klf10, Klhdc2, Klhdc7a, Klhl1, Klhl10,
Klhl18, Klhl31, Klhl33, Klk1, Klk6, Klk9, Klrb1, Klrc1, Kmt2b, Kncn, Kng1, Kpna2, KRABD1, Krt1, Krt24, Krt26, Krt33a, Krt36, Krt5, Krt78, KRTAP10-11, Krtap11-1, KRTAP13-3, Krtap16-1, Krtap26-1,
Krtap3-3, KRTAP4-12, KRTAP4-3, KRTAP4-5, Ksr1, Ky, Lactb, Lactbl1, Lair1, Lalba, Lama4, Lamc2, Lcn2, Ldah, Ldb2, Ldb3, Ldhb, Ldhc, Ldhd, Leap2, Lefty1, Lelp1, Leprot, Lfng, Lgals1,
Lgals12, Lgals3, Lgals3bp, Lgmn, Lgsn, Lhcgr, Lhx3, LILRB5, Lim2, Lima1, Limk2, Lin7a, Lin9, Litafd, Lix1, Lix1l, Lmbr1, Lmtk2, LOC107987479, LOC112694756, Lonp1, Lonrf2, Lpin3, Lpo, Lrcol1,
Lrig1, Lrig3, Lrrc14, Lrrc14b, Lrrc26, LRRC37A2, Lrrc3b, Lrrc9, Lrrk2, Lsp1, Lta, Ltbp3, Lurap1l, Ly6e, Ly6g6c, Ly6g6f, Ly6k, Ly6l, LY6S, Lynx1, Lypd1, Lypd2, Lypd3, Lyrm7, Lyve1,
Lzts3, M1ap, M6pr, Mad1l1, Maff, Mafg, Magea10, Mageb2, Mageb6-ps, Magi3, Malrd1, Man2a2, Man2b1, Man2c1, Maoa, Map2k3, Map3k13, Map3k3, Map4k2, Map9, Mapk1ip1l, Mapk3, Mapk9, Mapkapk3, Marchf3,
Marchf6, Mars2, Mast4, Mavs, Mboat2, Mboat7, Mc1r, Mcam, Mcoln3, Mcph1, Mcub, Mdc1, Mdga1, Mdk, Med12, Med21, Mef2b, Memo1, Metap1, Metap2, Mettl27, Mettl6, Mex3b, Mfn2, Mgarp,
Mgat4b, Mgme1, Mgmt, Mia3, Mical2, Micall1, Micall2, Midn, Mien1, Mier2, Milr1, Mims2, Minar2, Mindy4, Minpp1, Mios, Mipep, Mis18a, Mkrn2os, Mllt11, Mlxipl, Mmab, Mmachc, Mmp11, Mmp13,
Mmp14, Mmp19, Mmp28, Mmp7, Mmrn2, Mnmip1, Mocos, Mocs2, Mon1b, Morf4l2, Morn3, Moxd1, Mpeg1, Mpig6b, Mpp3, Mpp4, Mpp7, Mpz, Mrc2, Mrgprd, Mrgpre, Mrgprf, Mrgprg, Mrgprx1, Mrln,
Mrm1, Mroh2b, Mrpl13, Mrpl16, Mrpl18, Mrpl24, Mrpl30, Mrpl41, Mrps18a, Mrps18c, Mrps2, Mrtfb, Ms4a18, Msantd1, Msantd5, Msl1, Msmb, Msx1, Mt4, Mta2, Mtbp, Mtch1, Mthfd1, Mthfd1l, Mtln,
Mtmr14, MUC3B, Muc4, Muc6, Mus81, Mvk, Mvp, Mx1, Myadm, Mybpc3, Mybph, Mybphl, Mycbp2, Myg1, Myh15, Myh8, Myl7, Myl9, Mymk, Mymx, Myo18b, Myo1e, Myo3b, Myo7b, Myod1,
Myom1, Myrip, Mzb1, Naa80, Naaladl1, Naaladl2, Naf1, Nagk, Nags, Nalcn, Nanos1, Nanos2, Nanos3, Nanp, Nap1l2, Napsa, Nars2, Nat8, Nat8l, Nav2, Ncapg, Ncbp2, Ncbp2as2, Ncdn, Ncln,
Ncoa3, Ndc1, Ndc80, Ndnf, Ndst2, Ndufa2, Ndufb6, Ndufs3, Ndufv1, Neb, Nebl, Necab1, Nedd4l, Nefh, Neil1, Neil2, Nek1, Nek2, Neurl3, Nfam1, Nfasc, Nfatc2, Nfilz, Nfrkb, Nfu1,
Nhlrc1, Nhs, Nhsl3, Nicol1, Ninl, Nipal1, Nipsnap2, Nkain1, Nkg7, Nkiras1, Nkx2-9, Nlgn2, NLGN4Y, Nlrc3, Nlrp1a, Nlrp3, Nlrp4e, Nlrx1, Nmnat2, Nms, Nmur1, Nnmt, Nnt, Nobox, Nodal,
Nog, Nol6, Nol9, NOMO3, Nop9, Notch1, Nova2, Noxa1, Npb, Npff, Nphs1, Nppa, Npr2, Nprl3, NPY4R2, Nr1d1, Nras, Nrgn, Nrn1l, Nrsn2, Nrxn2, Nsun3, Nt5c3b, Nt5dc3, Ntn3,
Ntrk1, Nubp2, Nudt11, Nudt16, Nudt17, Nudt19, Nudt22, Nup210l, Nup214, Nutf2, Nwd1, Nxnl2, Nxph3, Oas1b, Oas2, Oas3, Oaz2, Obp2b, Obscn, Ocel1, Odad3, Odad4, Ofd1, Ogfod3, Ola1,
Opn4, Optc, Or10a2, Or10a3, OR10AG1, Or10c1, Or10g3, Or10g9, OR10H2, OR10K1, Or11h4, OR14A2, OR14C36, OR1F1, OR2A1, Or2a14, Or2ag2, OR2AJ1, Or2h1, OR2T5, Or2v2, Or3a1, OR4A16, Or4b1, Or4c15,
OR4C16, OR4C45, OR4C46, OR4C6, Or4e1, Or4f17, Or4k15, OR4X2, Or51b6, Or51s1, OR51V1, Or52b6, Or52d1, Or52l1, Or52n2, Or52p1, Or56a4, Or56b2, OR56B4, Or5al1, Or5an1, Or5ar1, Or5b3, OR5K2, OR5P2,
OR5P3, Or6b3, OR7A17, OR7D4, OR7E24, OR7G1, OR7G2, Or8b12, Or8d1, OR8G5, OR8H3, Or8i2, Or8k3, Orm2, Ormdl1, Osbpl9, Oscar, Oser1, Otol1, Otos, Otud6b, Ovch2, Ovol3, Oxct2a, P2rx2,
P2rx6, P2ry2, P2ry6, P4ha3, P4htm, Pa2g4, Pabir2, Pabpn1, Pacrg, Pacsin1, Padi4, Padi6, Pagr1a, Pals1, Pam16, Pamr1, Panx1, Panx3, Pag1, Papss1, Paqr8, Parp1, Parp3, Patl2, Pax8,
Pbdc1, Pbld1, Pcbd2, Pcbp2, Pcdh1, Pcdh15, Pcdh18, Pcdhb13, Pcdhb15, Pcdhb16, Pcdhb5, Pcdhb6, Pcdhgc5, Pced1a, Pck2, Pcnx2, Pcsk2, Pcyt1b, Pdap1, Pde4b, Pde5a, Pde6b, Pde6c, Pde7b, Pdgfd,
Pdgfrb, Pdhb, Pdhx, Pdia2, Pdia3, Pdia6, Pdlim2, Pdpk1, Pdpn, Pdzd2, Pdzd7, Peds1, Peg3, Peli3, Pelo, Pemt, Pepd, Percc1, Perp, Pfdn1, Pfn3, Pgam2, Pgam5, Pglyrp1, Phf20l1,
Phgdh, Phkg1, Phldb1, Phlpp2, Phyhd1, Phykpl, Pi4ka, Pias1, Pih1d1, Pik3c2a, Pikfyve, Pitpnm2, Piwil1, Piwil4, Pkmyt1, Pla2g10, Pla2g12a, Pla2g2e, Pla2g2f, Pla2g3, Pla2g4d, Plaa, Plaat3, Plac1, Plau,
Plcb4, Plcxd1, Pld2, Pld3, Plekha5, Plekhb2, Plekhg4, Plekhg5, Plin3, Plin4, Plk4, Plpp2, Plpp6, Plscr1, Plscr3, Plxna3, Plxnb3, Pms1, Pms2, Pnkd, Pnliprp2, PNMA6F, Pnoc, Pnpla1, Pnpla3,
Pnpla6, Pnrc1, Pofut4, Poll, Polm, Polr1d, Rbp4, POLR2J3, Polr3e, Pomc, Pomp, Pon2, Pon3, Potefam1, Pou1f1, Pou2af2, Pou3f1, Pou3f3, Pou5f1, Ppa1, Ppfia1, Ppl, Ppp1cb, Ppp1r12b, Ppp1r14a,
Ppp1r16a, PPP1R2B, Ppp1r3f, Ppp2r5c, Ppp3ca, Ppp4r4, Ppp6r1, Ppy, PRAMEF7, Prdm14, Prdx1, Prdx2, Prdx4, Prdx5, Prkcg, Prkcsh, Pkd1, Prkd2, Prkn, Prl, Prnp, Prob1, Procr, Prodh2, Prph2,
Prps1l1, Prps2, Prr11, Prr16, Prr18, Prr19, PRR23B, Prr29, Prr5, Prrg3, Prrg4, Prrt1b, Prrt3, Prss12, Prss35, Prss41, Prss51, Prss54, Psma1, Psmc3ip, Psmd7, Psmd9, Psme2, Pspn, Pstpip1,
Pstpip2, Ptafr, Ptchd1, Ptgds, Ptges, Pth1r, Pthlh, Ptk7, Ptn, Ptp4a1, Ptp4a3, Ptpmt1, Ptpn2, Ptprh, Ptprn2, Ptprs, Ptrh2, Pttg1ip, Pvalb, PWWP4, Pmp22, Pxmp4, Pycard, Pyroxd2, Pzp2,
Qrsl1, Qser1, Qtman, R3hdm4, Rab11fip1, Rab11fip5, Rab1a, Rab35, Rab39b, Rab3c, Rab3d, Rab43, Rabgap1l, Raet1e, Ralgapa2, Ralyl, Ranbp1, Ranbp10, Rap1gap2, Rap2a, Rapsn, Rarg, Rarres1, Rars1, Rasa2,
Rassf1, Rassf3, Rassf7, Rassf8, Rbm26, Rbm28, Rbm34, Rbm8a, Rbms3, Rbmx, RBMY1D, Rcbtb1, Rcbtb2, Rce1, Rcn3, Rdh13, Rdh16, Rdh5, Rdh8, Rec114, Recql4, REG1A, Rem1, Retnlb, Retsat,
Rex1bd, Rexo2, Rfc4, Rfc5, Rfxank, Rgcc, Rgs14, Rgsl1, Rhbg, Rhobtb1, Rhot2, Rhpn1, Ric8a, Riiad1, RIMBP3C, Rims2, Rin1, Ripk2, Ripk3, Ripor2, Ripply1, Rln1, Rmdn3, Rnaseh2a, Rnasek,
RNASET2, Rnd2, Rnf112, RNF113A, Rnf133, Rnf138, Rnf139, Rnf152, Rnf157, Rnf168, Rnf19a, Rnf223, Rnf26, Rnf7, Rnls, Rora, Ros1, Rpa3, Rpgr, Rpl14, Rpl15, Rpl22, Rpl22l1, Rpl29, Rpl3,
Rpl35, Rprd1b, Rps14, Rps21, Rps6ka2, Rps6kb1, Rps6kl1, Rpsa, Rrad, Rraga, Rrp1b, Rrp7a, Rsbn1l, Rsph1, Rspo2, Rsu1, Rtl8c, Rtn4, Rtn4ip1, Rtp1, Rtp2, Rubcnl, Runx3, Rusf1, Rxfp4,
Ryr2, S100a3, S100a8, S100a9, S100b, Sac3d1, Sack1b, Sack1h, Safb, Safb2, Samd11, Samd5, Samtor, Sap18, Sap30, Sarm1, Sass6, Sbds, Scaf1, Scaf4, Scaf8, Scand1, Scd1, Scg2, SCGB1C2,
SCGB1D1, Scn4a, Scnn1g, Sco2, Scrib, Scyl3, Sdad1, Sdcbp2, Sdhaf2, Sdhb, Sdr39u1, Sdr42e1, Sdr42e2, Sec14l3, Sec16b, Sec23ip, Sectm1b, Selenom, Sema3g, Sema4c, Sema5a, Senp2, Senp3, Senp7, Sephs2,
Serac1, SERPINA1, SERPINA3, Serpina6, SERPINB1, SERPINB3, Serpinb6a, Serpinb9, Serpind1, Sfi1, Sfrp4, Sfta2, SFTPA2, Sgca, Sgk3, Sgsh, Sh2b1, Sh2d1b1, Sh2d3c, Sh2d4b, Sh2d5, Sh2d7, Sh3bgrl2, Sh3rf2, Shbg,
Shisa2, Shroom4, Sidt2, Siglec15, Siglece, Sik3, Sipa1, Sipa1l1, Sirpb1a, Six5, Slc13a3, Slc15a3, Slc16a3, Slc16a8, Slc1a7, Slc20a2, Slc22a13, Slc22a6, Slc22a7, SLC22A9, Slc23a1, Slc23a3, Slc24a4, Slc24a5, Slc25a22,
Slc25a33, Slc25a35, Slc25a36, Slc25a37, Slc25a41, Slc25a42, Slc25a48, Slc26a1, Slc26a11, Slc27a6, Slc29a3, Slc2a6, Slc30a1, Slc35d3, Slc35e4, Slc36a3, Slc38a1, Slc38a3, Slc38a8, Slc39a11, Slc39a9, Slc44a2, Slc45a4, Slc48a1, Slc49a3,
Slc51b, Slc5a10, SLC60A2, Slc68a1, Slc6a15, Slc6a17, Slc6a20b, Slc6a4, Slc7a7, Slc7a8, Slc8a2, Slc9a7, SLCO1A2, SLCO6A1, SLFN11, SLFN12L, Slfnl1, Slpi, Sltm, Smap1, Smarca2, Smarcd2, Smco3, Smg5, Smg9,
Smim1, Smim19, Smim20, Smim23, Smim34, Smim35, Smim40, Smim44, SMIM47, Smpd3, Smtnl2, Smug1, Smurf1, Snap29, Snap47, Snapc2, Snapin, Snca, Sncb, Sncg, Snd1, Snip1, Snrpa1, Snrpd3, Sntb1,
Snupn, Soat1, Soat2, Socs5, Sod3, Sox9, Sp8, Spaca7, Spag4, Spam1, Spata17, Spata3, SPATA31F1, Spata31h1, Spata45, Spats1, Spats2, Spc25, Spcs3, Spdef, Spdl1, SPDYE21, SPIN2B, SPINK9, Spint4,
Spmap2, Spmip1, Spmip8, Spns1, Spock2, Spop, Sppl2a, Sprr4, Sprtn, Spry4, Spsb3, Srebf1, Srgap2, Srgn, Sri, Srp54a, Srxn1, Sstr2, Sstr5, SSX4B, ST20-MTHFS, St3gal4, St6galnac6, Stc1, Stc2,
STEAP1B, Stimate, Stk24, Stk4, Ston2, Stox1, Stpg4, Stra6, Strit1, Sts, Stt3a, Stx11, Stx19, Stxbp5l, Styx, Sucla2, Suco, Sult2a1, Sumf2, Sybu, Syce1, Sycp2, Sycp3, Syn3, Syndig1,
Syndig1l, Syngap1, Syngr3, Synj2bp, Syt1, Syt14, Syt8, Sytl1, Syvn1, TAAR8, Tacr1, Taf15, Taf4, Taf7l, Taf9, Tafa2, Tafa3, Tafa4, Tafazzin, Tagap, Taldo1, Taok3, Tas1r1, TAS2R1, TAS2R10,
TAS2R14, TAS2R16, Tbc1d10c, Tbc1d15, Tbc1d17, Tbcel, Tbk1, Tbl3, Tbx21, Tbx4, Tbxa2r, Tcf12, Tcf20, Tcf21, Tcfl5, Tchhl1, TCL1B, TCP10L, Tctn3, Tdrd7, Tead2, Tecpr2, Tecr, Teddm1a, Tek,
Tekt3, Tekt4, Tekt5, Telo2, Tex19.1, Tex2, Tex44, Tex55, Tfam, Tfdp1, Tfdp2, Tgfb3, Tgfbi, Tgm6, Thap1, Thap3, Thbd, Thbs1, Thop1, Thra, Thsd8, Thtpa, Tigar, Timd4, Timm13,
Timm8a1, Timp1, Timp3, Timp4, Tinag, Tinagl1, Tincr, Tjap1, Tjp2, Tle2, Tle5, Tm4sf5, Tm6sf1, Tm9sf3, Tmc2, Tmc5, Tmc6, Tmc8, Tmcc2, Tmco6, Tmed4, Tmem121b, Tmem125, Tmem154, Tmem167,
Tmem175, Tmem184a, Tmem200b, Tmem204, Tmem225, Tmem247, Tmem25, Tmem255b, Tmem270, Tmem275, Tmem37, Tmem45b, Tmem52, Tmem54, Tmem68, Tmem74b, Tmem79, Tmem92, Tmf1, Tmprss11a, Tmprss4, Tmt1a, Tmx1, Tnfaip8l3, TNFRSF10D,
Tnfrsf1a, Tnfsf12, Tnfsf13, Tnfsf13b, Tnip2, Tnks2, Tnni3, Tnp2, Tnrc6b, Tomm20, Tomm70a, Topaz1, Tor4a, Tpcn1, Tph2, Tpm2, Tpm4, Tppp3, Tpsb2, Traf3, Traf6, Trappc2, Trappc3, Trappc6a, Trem1,
Trem2, Trex1, Trex2, Trim26, Trim38, Trim43b, Trim5, TRIM6-TRIM34, Trim69, Trit1, Trmt112, Trmt13, Trmt2a, Trmu, Trnp1, Trp73, Trpa1, Trpm2, Trpm4, Trpt1, Tsbp1, Tsc22d2, Tsc22d3, Tsc22d4, Tsen34,
Tsnax, Tsnaxip1, Tspan14, Tspan32, Tsr1, Ttc1, Ttc21a, Ttc34, Ttc39a, Ttc7, Tti1, Ttl, Ttll4, Ttpal, Ttr, Ttyh3, Tub, Tuba1b, Tuba1c, Tubb3, Tubb4a, Tulp1, Tunar, Tut1, Txn2,
Txnrd3, Tyw5, Uap1l1, Uba2, Uba3, Uba5, Ubap1l, Ubap2, Ubash3b, Ubb, Ubc, Ube2d3, Ube2j1, Ube2j2, Ube2m, Ube2s, Ube2u, Ube2z, Ube3d, Uba52, Ubl4b, Ublcp1, Ubn2, Ubqlnl, Ubr1,
Uckl1, Ucma, Ucp1, Ufl1, Ugt1a1, UGT1A3, Ugt1a7c, Ulk2, Umad1, Unc93a, Ung, Uqcrb, Urad, Usp19, Usp2, Usp20, Usp29, Usp32, Usp38, Usp5, Usp50, Usp6nl, Usp7, Utp25, Uvrag,
Uvssa, Vamp1, Vamp5, Vars1, Vasn, Vat1, Vav1, Vav2, Vav3, Vbp1, Vcpkmt, Vdac2, Vgll4, Vim, Vkorc1, Vma21, Vmp1, VN1R5, Vpreb1a, Vps16, Vps18, Vps25, Vps37b, Vps37c, Blm,
Vrk3, Vta1, Vtcn1, Vwc2, Wapl, Wasf2, Wbp2, Wdfy4, Wdr17, Wdr20, Wdr41, Wdr47, Wdr49, Wdr72, Wdr90, Wee1, Wfdc5, Wfdc8, Wfikkn2, Wfs1, Wnt1, Wnt10a, Wnt2b, Wnt4, Wnt8a,
Wrn, Xaf1, Xkrx, Xpo6, Xrcc4, Xrn1, Xrn2, Xtbd1, Xylt1, Ydjc, Yif1a, Yif1b, Yipf4, Yju2b, Zbtb16, Zbtb39, Zbtb7b, Zc3h18, Zc3h6, Zc3h7b, Zc3hc1, Zcwpw1, Zdhhc11, Zdhhc14, Zdhhc16,
Zfand2a, Zfand4, Zfp1, Zfp212, Zfp219, Zfp239, Zfp24, Zfp329, Zfp335, Zfp385c, Zfp445, Zfp592, Zfp593, Zfp641, Zfp706, Zfp827, Zfp830, Zfpl1, Zfyve21, Zfyve9, Zkscan14, Zkscan4, Zkscan6, Zmat4, Zmynd10,
ZNF174, ZNF226, ZNF233, ZNF25, ZNF286A, ZNF324B, ZNF34, ZNF358, ZNF429, ZNF45, ZNF519, ZNF570, ZNF605, ZNF724, ZNF780A, ZNF845, ZNF850, ZNF892, Znrf4, Zrsr2, Zswim4, Zw10, Zwint, Zxdc, Zyg11a
